Gene set: DG(18:0/0:0/18:4n3)
Species: Homo sapiens
Database: Harmonizome dataset HMDB Metabolites of Enzymes
Link: http://www.hmdb.ca/metabolites/HMDB56057
Set type: metabolite
Association: protein-metabolite associations by manual literature curation
Measurement: association by literature curation

Genes (108):
PRKD3, DGAT2, CDS1, MYO9B, ARAF, GAL3ST1, PNLIPRP3, PRKCD, MOGAT2, PRKD2, RASGRP4, PLCB4, STAC3, PLCB1, DGKQ, PRKCZ, PLCB2, CIT, CDC42BPG, PLCZ1, ARHGAP45, VAV3, PRKCA, ROCK1, TRPC6,
LIPE, PLCD4, LPL, PLPP2, PRKCQ, VAV2, GMIP, LIPC, UNC13B, DGKG, PRKCE, PGS1, CEL, ARHGEF28, AWAT2, DGKA, PLCD3, DGKH, AGK, PLEKHM1, PLCH1, PNPLA3, PLPP3, DGKD, SGMS2,
PRKCH, ROCK2, AKAP13, DGAT1, CDC42BPB, PRKCG, DGKE, TRPC3, PLCH2, PRKCI, TRPC7, PLEKHM3, LIPG, PLCD1, PLCB3, CDC42BPA, DAGLA, DEF8, LIPF, PNLIPRP1, PNLIP, MOGAT3, CHPT1, CDS2, PNPLA4,
PRKD1, DGAT2L6, UNC13C, BRAF, RASGRP2, PNLIPRP2, DGKB, PCYT1A, TNS2, UNC13A, PLCG1, PNPLA2, DGKK, SGMS1, ARHGEF2, MOGAT1, KSR2, RAPGEF2, ARHGAP29, SLC27A1, PRKCB, KSR1, PLCE1, RAF1, RASGRP1,
CDIPT, PLPP1, RASSF1, DGKI, AWAT1, PLCG2, DAGLB, PITPNM1
